Organism: Homo sapiens
Source: Harmonizome dataset GeneRIF Biological Term Annotations
Set type: biological term
Association: gene-biological term associations from literature-supported statements describing functions of genes
Measurement: association by literature curation

Genes (23):
- IL1A (interleukin 1 alpha)
- WT1 (WT1 transcription factor)
- GAL (galanin and GMAP prepropeptide)
- NTRK3 (neurotrophic receptor tyrosine kinase 3)
- BDNF (brain derived neurotrophic factor)
- PDGFRB (platelet derived growth factor receptor beta)
- RET (ret proto-oncogene)
- NGF (nerve growth factor)
- CHRM3 (cholinergic receptor muscarinic 3)
- APP (amyloid beta precursor protein)
- EGF (epidermal growth factor)
- HCRTR2 (hypocretin receptor 2)
- RELN (reelin)
- SEMA7A (semaphorin 7A (JohnMiltonHagen blood group))
- SEMA3A (semaphorin 3A)
- BBS2 (Bardet-Biedl syndrome 2)
- CHAT (choline O-acetyltransferase)
- KIF21A (kinesin family member 21A)
- NTF3 (neurotrophin 3)
- NCAM1 (neural cell adhesion molecule 1)
- CALCA (calcitonin related polypeptide alpha)
- VIP (vasoactive intestinal peptide)
- SEMA3C (semaphorin 3C)

Set: innervation
The process in which a nerve invades a tissue and makes functional synaptic connection within the tissue. (Gene Ontology, GO_0060384)
